Gene set: Polycystic Ovary Syndrome
Species: Homo sapiens
Database: Harmonizome dataset CTD Gene-Disease Associations
Description: A complex disorder characterized by infertility, HIRSUTISM; OBESITY; and various menstrual disturbances such as OLIGOMENORRHEA; AMENORRHEA; ANOVULATION. Polycystic ovary syndrome is usually associated with bilateral enlarged ovaries studded with atretic follicles, not with cysts. The term, polycystic ovary, is misleading. (Experimental Factor Ontology, EFO_0000660)
Link: http://ctdbase.org/detail.go?type=disease&acc=MESH:D011085
Set type: disease
Association: gene-disease associations by manual literature curation
Measurement: association by literature curation

Genes (151):
CEP55, HSD3B2, ARHGAP30, SAP30L, PTAFR, TMF1, IQCC, AZGP1, CCNB1, ASPM, SOX15, PDLIM4, TMEM151B, TMEM151A, DCBLD2, THAP3, AKR1C2, HSD3B1, CIMAP1B, AKR1C1, CMTR2, GNAS, FST, NMNAT3, LARP4,
TFRC, TTLL9, CCNE2, RAB2A, ATF1, PTGER3, INS, SFTPC, TRPV6, UBE2H, PDE3B, AKR1C3, EMSY, TAB1, ANLN, ERRFI1, HACD1, RUNX3, S100P, PNPLA2, GDF9, TNPO2, LTK, CARMIL3, SPATA21,
LIFR, TTK, TONSL, ZMYM5, BCL11A, FBXO44, CLDN4, ZNF205, TNRC6B, ADAMTS7, RACGAP1, MAPRE3, RASL10B, PLEKHG5, MYBL1, HELLS, BAX, ELAVL3, ZNF430, CDC6, MTNR1B, REXO1, STAR, BMP15, LPCAT2,
TMEFF2, CGB5, CKS2, CDH15, SCT, HOOK3, IGHG1, CAMK2D, PBK, JSRP1, PRKD2, NOP53, KICS2, DMD, GAB1, RHPN1, RPL37A, ADARB1, MAD2L1, BBOF1, SRD5A1, DUX4L5, LIF, BCL2, LSM5,
ISYNA1, MORN1, SCNN1A, RRM2, SRSF10, ABCB6, ZSWIM9, TEAD2, TBX1, FSHR, ARHGAP23, NPB, DLG4, S100A7A, LHB, BLOC1S3, IL34, RP2, TCF15, HMMR, LINC00475, NRG1, RBP4, FLT4, TOP2A,
LEP, DDX54, MALAT1, FOXP3, MAPK8IP3, PCOS1, PWWP2B, CNTROB, LMNA, KRT3, DACT3, SPTBN4, GP1BB, MANEA, CYP19A1, LRATD1, MGAT5B, PTCRA, FGF18, FUT7, CYP17A1, FSHB, HMGCR, AKR1D1, ANGPTL4,
NR1I2
